Transcription factor: ZNF705E (zinc finger protein 705E, pseudogene)
Species: Homo sapiens
Database: ChEA3 tissue library, innate immunity
Content: genes co-expressed with the factor in samples of this tissue

Co-expressed genes (300):
RPS24P17, C12orf75, GLT1D1, SIGLEC29P, SIGLEC28P, NUP205, ONECUT2, AC005682.6, PRAC2, HOXB4, SF3B3, PBK, CYB5B, LCT, GAS2, NKD2, ERLEC1P1, MNX1, IFITM5, WDR64, VN1R42P, TDRD1, TRDJ3, AC006130.4, GINS1,
ATAD2, RP11-325P15.1, RP11-551L14.8, CCDC68, NUP160, SLFN13, RPL12P10, RP11-520B13.8, CSE1L, SHCBP1, TIMELESS, RPL6, SLC9C2, NCAPG2, ASPM, TRDC, TCL1A, SNX18P7, TOP2A, NUF2, KPNA2, TCL1B, RP11-294C11.3, NUP153, CIP2A,
KIF2C, TMPO, ARHGAP42, KIF14, NLRP6, CDC25A, SEL1L3, RP11-599J14.2, CCT2, BAZ1B, HEATR1, SLC15A4, UTP20, C5orf34, HSP90AB1, DUSP5P1, CDCA2, CEP55, WNT10B, STIL, KARS1, FAM81A, KIF11, SLC7A6, RFWD3,
RP11-22B23.2, MCM4, SMC2, CENPF, BAIAP2L1, CAND1, BUB1, AURKA, PARPBP, RP11-415I12.2, BRI3BP, TTK, VIRMA, DTL, KNTC1, TBX20, TRDJ4, IGLJ1, RP11-540B6.3, MBTPS1, SRPK1, DHX9, DLGAP5, DNAJC12, NCAPG,
RUMY3, FAM220CP, BNIP3P11, TUBA8, PDLIM1, TICRR, MCM8, NUP155, ADAMTS18, SIX1, SENP1, AMBN, KNL1, CHAF1A, SIX4, POLQ, HMMR, ORC1, PRC1, PRR11, ARHGAP11A, RAD54L, HOXB3, KCNK1, LBR,
SKA3, DLX1, SPATA16, TRAV22, TPX2, RP11-326C3.4, AC108463.2, SUB1, TIGD4, MYBPH, TRDJ2, SMC6, DNM1L, CCT3, SMARCD1, NOL11, NCAPD2, EEF1A1, GMNN, DDN, MYBPC2, CDC6, USP1, RP11-38J22.2, GTSF1,
NEK2, FCHSD2, TUBB, XRCC5, RUMY4, SPDL1, HNRNPA1, VARS1, PIP5K1A, KCNMB2, SPAG5, BRCA1, MPHOSPH9, MDC1, PAICS, UBE2T, DNA2, RAN, NUSAP1, MGAT3, ZNRF2P2, PLK4, CENPN, BORA, TCF4,
NRDC, IRF8, PGGHG, FAM111B, KIF20B, KHSRPP1, BRIX1, RP11-381E24.1, FANCI, SEPTIN6, MYBL2, TUBA1B, USP10, TFDP1, SYCP2L, RP11-551L14.7, MCM6, ILF2, RPL7, MKI67, GEMIN5, BUB1B, ZBED1P1, ZNF175, DDX18,
RAD54B, UTP4, SGO2, MELK, PRKDC, ABCB10, HMGA1P8, RRM1, WDR75, HSPD1, DKK4, RAD21, GMPS, EPRS1, RP3-468K18.6, SFMBT2, GTF2I, GOLGA8UP, EXO1, CYP2C8, ZBTB33, CBX2, MND1, MFAP3L, CCNB1,
ANAPC1, KIF15, THNSL1, LTK, DCK, GCSHP5, DEK, WDHD1, CD2AP, RINT1, CH507-236L23.2, CH507-338C24.2, CTD-2313N18.7, INCENP, JCHAIN, ZNF107, POLR3B, XPO1, CKS2, ZHX1, PUS7, RP11-603J24.9, PARP1, GPATCH11, URB2,
CENPE, RBL1, AHCTF1, XRN2, CDH17, KPNB1, FANCB, ACRV1, NBPF13P, BLM, MTREX, RP11-420C9.1, CCT5, CDCA8, MNAT1, XPO5, VN1R83P, SPDYE12, PGAM5, MTPN, DCLRE1A, SUPT16H, KLRC4-KLRK1, TPD52, ITGA4,
CASP8AP2, SNX25P1, NCAPD3, NELFCD, DEPDC1, CTCF, TOPBP1, TTF2, TSSK5P, KIFC1, ANLN, GNG13, MBL1P, UBE2C, POLE, NAE1, KIF18A, MTFR2, XK, RP11-411B10.8, BSPRY, LDHB, TERF2, SERHL2, MCM7
